# muscle cell of male genital muscle I

Organism: Drosophila melanogaster
Source: Alliance of Genome Resources curated wild-type expression

Any muscle cell (FBbt:00005074) that is part of some male genital muscle I (FBbt:00059028).

Genes expressed here (1):
- dsx (doublesex): (adult stage, in situ reporter) PMID:20454565

Identifier: FBbt:00003552
Synonyms: aedeagus protractor muscle cell; penis protractor muscle cell
Parent terms: is a male genital muscle cell; part of male genital muscle I
